GO term: rDNA binding
Species: Dictyostelium discoideum
Database: Gene Ontology annotations
Description: Binding to a DNA sequence encoding a ribosomal RNA.
Identifier: GO:0000182
Synonyms: ribosomal DNA binding
Parent terms: is a sequence-specific double-stranded DNA binding
Child terms with annotated genes: 5S rDNA binding (1)
Aspect: molecular function
Evidence codes: IDA direct assay

Genes annotated directly (1):
- hspC (heat shock protein): enables, IDA PMID:9639652

Further genes annotated to more specific terms (1):
DDB_G0279565
